# MP:0011348 abnormal renal glomerulus basement membrane morphology

Organism: Mus musculus
Source: Enrichr library MGI Mammalian Phenotype 2017
Set type: genes associated with a phenotype

Genes (20):
- Col4a4 (collagen, type IV, alpha 4)
- Actn4 (actinin alpha 4)
- Col17a1 (collagen, type XVII, alpha 1)
- Fas (Fas cell surface death receptor)
- Gstk1 (glutathione S-transferase kappa 1)
- Crim1 (cysteine rich transmembrane BMP regulator 1)
- Col4a3 (collagen, type IV, alpha 3)
- Nphs2 (nephrosis 2, podocin)
- Cfh (complement component factor h)
- Syk (spleen tyrosine kinase)
- Vegfa (vascular endothelial growth factor A)
- Lmx1b (LIM homeobox transcription factor 1 beta)
- Lama5 (laminin, alpha 5)
- Itga3 (integrin alpha 3)
- Bcl2l11 (BCL2 like 11)
- Grm1 (glutamate receptor, metabotropic 1)
- Col4a5 (collagen, type IV, alpha 5)
- Gne (glucosamine (UDP-N-acetyl)-2-epimerase/N-acetylmannosamine kinase)
- Rrm2b (ribonucleotide reductase M2 B (TP53 inducible))
- Foxc2 (forkhead box C2)
